aerobic respiration
Danio rerio, Gene Ontology annotations

The enzymatic release of energy from inorganic and organic compounds (especially carbohydrates and fats) which requires oxygen as the terminal electron acceptor.

Identifier: GO:0009060
Parent terms: is a cellular respiration
Child terms with annotated genes: pyruvate decarboxylation to acetyl-CoA (3); glycolytic process (23); tricarboxylic acid cycle (14); oxidative phosphorylation (36); aerobic electron transport chain (31)
Aspect: biological process
Evidence codes: IBA biological aspect of ancestor; IEA electronic annotation; IMP mutant phenotype; ISS sequence or structural similarity

Genes annotated directly (5):
- cln5 (CLN5 lysosomal BMP synthase): acts upstream of or within, IMP PMID:35681535
- mt-co1 (cytochrome c oxidase I, mitochondrial): involved in, IEA; IBA
- mtfr1 (mitochondrial fission regulator 1): involved in, ISS; IBA
- pdhx (pyruvate dehydrogenase complex component X): involved in, IEA
- uqcr10 (ubiquinol-cytochrome c reductase, complex III subunit X): involved in, IEA

Genes annotated directly: involved in, IBA (5):
- mt-nd1 (NADH dehydrogenase 1, mitochondrial)
- mt-nd4 (NADH dehydrogenase 4, mitochondrial)
- mtfr2 (mitochondrial fission regulator 2)
- ndufs7 (NADH:ubiquinone oxidoreductase core subunit S7)
- sdhb (succinate dehydrogenase complex, subunit B, iron sulfur (Ip))

Further genes annotated to more specific terms (64):
adpgk2, aldob, aldoca, aldocb, atp5f1e, atp5mf, becn1, cox4i1l, cox5ab, cox5bb, cox6c, cox7a1, cox7a2b, cox7a2l, cox8a, cox8b, cs, cycsb, eno1a, eno4, fh, gapdh, gck, gpia, gpib,
hkdc1, idh3g, insra, mdh1aa, mdh1b, mt-co3, mt-nd2, mt-nd3, mt-nd5, ndufs2, ndufs8b, ndufv3, ogdhb, ogdhl, pdha1a, pdha1b, pfkla, pfklb, pfkmb, pfkpa, pfkpb, pgam1b, pkma, pkmb, ppargc1a,
sdha, sdhaf2, sdhc, sdhda, sdhdb, si:ch211-226l4.6, si:dkey-21c1.4, si:dkey-85n7.8, suclg2, tpi1a, tpi1b, uqcc3, uqcr11, uqcrq
